Gene set: Glucocorticoid resistance
Species: Homo sapiens
Database: Enrichr library Rare Diseases AutoRIF ARCHS4 Predictions
Set type: genes associated with a disease
Resource: https://amp.pharm.mssm.edu/geneshot/

Genes (200):
RPS6KA1, CYTH4, NFKB2, PIK3AP1, FGR, AQP9, LILRB3, RNF149, CTSS, SH3BP1, LCP1, MYD88, IRF1, PFKFB3, ADA2, TNFAIP2, SIGLEC1, SQOR, KDM6B, SBNO2, EHBP1L1, ACSL1, MAPKAPK2, ADORA2A, FMNL1,
IRAK2, GNAI2, CYBB, CHST15, TLN1, GPSM3, NFKB1, CD274, ADCY7, DHX58, AOAH, OSCAR, CHST11, MCL1, LILRB4, CYTH1, IL10RA, HELZ2, TNFRSF14, THEMIS2, PLCB2, CSK, CASP5, CD53, NLRC5,
HLA-E, PLAUR, ARHGAP27, SIGLEC9, PIM3, HLA-B, WIPF1, CCRL2, ARHGAP4, RASSF5, PLEKHO1, ARHGAP30, RNF19B, LYN, FCGRT, TLR4, NADK, DOCK2, SUSD6, TICAM1, STK40, RELB, LILRB1, STAT6, EFHD2,
GPR132, MYO1G, EHD1, TYMP, PTAFR, SLC2A6, PILRA, CD40, NAMPT, CCR1, ADGRE5, LITAF, CEBPB, ZC3H12A, OGFR, MMP19, ICAM1, SLC15A3, ELL, RAPGEF1, GRK2, RHOG, TGFB1, STAT5A, CSF2RB,
PIK3R5, MPEG1, UNC93B1, TRIM25, TAP1, NOD2, PARP10, MAN2B1, TOM1, OAS2, SLC43A2, MOB3C, TNIP1, NCKAP1L, PTPRC, ARAP1, GPR84, AMPD3, PTPN1, GRN, ARRB2, PLEKHO2, MYO9B, C5AR1, ADGRE2,
SOD2, GMIP, WAS, AP5B1, TNFRSF1B, ZNFX1, NCF1, TEP1, LILRA6, IL6R, SUN2, TLR8, IRF5, PIK3CD, SPI1, NCF2, NCF1B, VAV1, LCP2, HCK, GRAMD1A, LAPTM5, CTSZ, PTPN6, ELF4,
PARP12, NINJ1, APOBR, TRAF1, KLF13, CD68, GBP2, STX11, MYO1F, TCIRG1, IFNGR2, MX2, PARP14, TLR2, SMAP2, N4BP1, TMEM127, VASP, EMILIN2, TNFAIP8, PPP1R18, SOCS3, IL17RA, NFKBIE, ADAM8,
HCLS1, CCR5, STXBP2, ARID5A, IL4R, RELT, PRKCD, FOSL2, ARHGAP45, MGAT1, ARHGEF2, SLAMF7, CDC42SE1, BCL3, RIN3, LGALS9, CSRNP1, IL1RN, DOCK8, LILRB2, NBEAL2, ITGAX, HLA-A, MAP2K3, CD4
